# polymeric cytoskeletal fiber

Organism: Mus musculus
Source: Gene Ontology annotations
Aspect: cellular component
Further genes annotated only to more specific terms: 685
Evidence codes: IEA electronic annotation

A component of the cytoskeleton consisting of a homo or heteropolymeric fiber constructed from an indeterminate number of protein subunits.

Genes annotated directly: located in, IEA (6):
- Mns1 (meiosis-specific nuclear structural protein 1)
- Odf1 (outer dense fiber of sperm tails 1)
- Cfap53 (cilia and flagella associated protein 53)
- Cfap45 (cilia and flagella associated protein 45)
- Cfap210 (cilia and flagella associated protein 210)
- Tchp (trichoplein, keratin filament binding)

Identifier: GO:0099513
Parent terms: is a supramolecular fiber; part of cytoskeleton
Child terms with annotated genes: outer dense fiber (12); microtubule (383); intermediate filament (176); actin filament (135)
